Disease: Adult Angiosarcoma
Species: Homo sapiens
Database: DisGeNET, all sources
UMLS: C0278592
Class: Neoplastic Process

Score 0.1 to 0.3 (1):
MYC

Score below 0.1, mostly text-mined (100):
- TP53 (tumor protein p53)
- KIT (KIT proto-oncogene, receptor tyrosine kinase)
- VEGFA (vascular endothelial growth factor A)
- FLT4 (fms related receptor tyrosine kinase 4)
- CD274 (CD274 molecule)
- MDM2 (MDM2 proto-oncogene)
- PECAM1 (platelet and endothelial cell adhesion molecule 1)
- HIF1A (hypoxia inducible factor 1 subunit alpha)
- KDR (kinase insert domain receptor)
- KRAS (KRas proto-oncogene, GTPase)
- PTEN (phosphatase and tensin homolog)
- PTPRB (protein tyrosine phosphatase receptor type B)
- RET (ret proto-oncogene)
- SFRP2 (secreted frizzled related protein 2)
- TIE1 (tyrosine kinase with immunoglobulin like and EGF like domains 1)
- DLC1 (DLC1 Rho GTPase activating protein)
- MIR497 (microRNA 497)
- ADRB1 (adrenoceptor beta 1)
- ADRB2 (adrenoceptor beta 2)
- AKT1 (AKT serine/threonine kinase 1)
- ALK (ALK receptor tyrosine kinase)
- ANXA6 (annexin A6)
- BRAF (B-Raf proto-oncogene, serine/threonine kinase)
- BRCA2 (BRCA2 DNA repair associated)
- TNFRSF8 (TNF receptor superfamily member 8)
- CD34 (CD34 molecule)
- CDK6 (cyclin dependent kinase 6)
- CDKN2A (cyclin dependent kinase inhibitor 2A)
- CDKN2C (cyclin dependent kinase inhibitor 2C)
- CHGA (chromogranin A)
- COPA (coat protein complex I subunit alpha)
- CCN2 (cellular communication network factor 2)
- CTLA4 (cytotoxic T-lymphocyte associated protein 4)
- DCN (decorin)
- E2F3 (E2F transcription factor 3)
- EFNA3 (ephrin A3)
- ENG (endoglin)
- SLC29A1 (solute carrier family 29 member 1 (Augustine blood group))
- EPO (erythropoietin)
- ETS1 (ETS proto-oncogene 1, transcription factor)
- EWSR1 (EWS RNA binding protein 1)
- MTOR (mechanistic target of rapamycin kinase)
- HRAS (HRas proto-oncogene, GTPase)
- HSP90AA1 (heat shock protein 90 alpha family class A member 1)
- SMAD2 (SMAD family member 2)
- MFGE8 (milk fat globule EGF and factor V/VIII domain containing)
- MITF (melanocyte inducing transcription factor)
- NOS3 (nitric oxide synthase 3)
- SERPINE1 (serpin family E member 1)
- PDK1 (pyruvate dehydrogenase kinase 1)
- PIK3CA (phosphatidylinositol-4,5-bisphosphate 3-kinase catalytic subunit alpha)
- PIK3CB (phosphatidylinositol-4,5-bisphosphate 3-kinase catalytic subunit beta)
- PIK3CD (phosphatidylinositol-4,5-bisphosphate 3-kinase catalytic subunit delta)
- PIK3CG (phosphatidylinositol-4,5-bisphosphate 3-kinase catalytic subunit gamma)
- PLCG1 (phospholipase C gamma 1)
- PRKCI (protein kinase C iota)
- MAP2K7 (mitogen-activated protein kinase kinase 7)
- PROX1 (prospero homeobox 1)
- RAF1 (Raf-1 proto-oncogene, serine/threonine kinase)
- ROS1 (ROS proto-oncogene 1, receptor tyrosine kinase)
- RPS6 (ribosomal protein S6)
- S100A1 (S100 calcium binding protein A1)
- S100B (S100 calcium binding protein B)
- SLC1A2 (solute carrier family 1 member 2)
- SLC3A2 (solute carrier family 3 member 2)
- SOX10 (SRY-box transcription factor 10)
- SYP (synaptophysin)
- PRDX2 (peroxiredoxin 2)
- TFE3 (transcription factor binding to IGHM enhancer 3)
- TNFAIP3 (TNF alpha induced protein 3)
- TYMS (thymidylate synthetase)
- TYR (tyrosinase)
- VWF (von Willebrand factor)
- WNT1 (Wnt family member 1)
- XPC (XPC complex subunit, DNA damage recognition and repair factor)
- SLC7A5 (solute carrier family 7 member 5)
- ADAM19 (ADAM metallopeptidase domain 19)
- CD163 (CD163 molecule)
- EFS (embryonal Fyn-associated substrate)
- YAP1 (Yes1 associated transcriptional regulator)
- DRAP1 (DR1 associated protein 1)
- CIC (capicua transcriptional repressor)
- CAMTA1 (calmodulin binding transcription activator 1)
- NUP160 (nucleoporin 160)
- DICER1 (dicer 1, ribonuclease III)
- SIRT1 (sirtuin 1)
- SMUG1 (single-strand-selective monofunctional uracil-DNA glycosylase 1)
- WWTR1 (WW domain containing transcription regulator 1)
- LAT (linker for activation of T cells)
- SLC43A3 (solute carrier family 43 member 3)
- PRRX2 (paired related homeobox 2)
- SIRT7 (sirtuin 7)
- EMCN (endomucin)
- ERRFI1 (ERBB receptor feedback inhibitor 1)
- UBASH3B (ubiquitin associated and SH3 domain containing B)
- CEP85L (centrosomal protein 85L)
- MIR122 (microRNA 122)
- MIR210 (microRNA 210)
- MIR340 (microRNA 340)
- MIR342 (microRNA 342)
